GO term: orotate phosphoribosyltransferase activity
Species: Pseudomonas aeruginosa PAO1
Database: Gene Ontology annotations
Description: Catalysis of the reaction: orotidine 5'-phosphate + diphosphate = orotate + 5-phospho-alpha-D-ribose 1-diphosphate.
Identifier: GO:0004588
Parent terms: is a pentosyltransferase activity
Aspect: molecular function
Evidence codes: IBA biological aspect of ancestor; IEA electronic annotation; IMP mutant phenotype; ISS sequence or structural similarity

Genes annotated directly (1):
- pyrE (orotate phosphoribosyltransferase): enables, IMP PMID:25917504; IEA; IBA; ISS PMID:9222315
